Organism: Drosophila melanogaster
Source: FlyBase gene groups

Golgi-associated retrograde protein complex (GARP) (5):
Vps51 Vps53 scat Vps50 Vps52

Conserved oligomeric golgi complex (COG) (8):
Cog1 Cog2 Cog3 Cog4 Cog6 Cog7 Cog8 fws

Exocyst (EXOC) (8):
Exo70, Exo84, Sec10, Sec15, Sec3, Sec5, Sec6, Sec8

Gene group: Complex associated with tethering containing helical rods (CATCHR)
Identifier: FBgg0000051
Parent terms: subgroup of Tethering complexes (TETH-C)
Child terms with annotated genes: Golgi-associated retrograde protein complex (GARP) (5); Conserved oligomeric golgi complex (COG) (8); Exocyst (EXOC) (8)
